GO term: glycerone-phosphate O-acyltransferase activity
Species: Canis lupus familiaris
Database: Gene Ontology annotations
Description: Catalysis of the reaction: acyl-CoA + glycerone phosphate = 1-acylglycerone 3-phosphate + CoA.
Identifier: GO:0016287
Parent terms: is a O-acetyltransferase activity
Aspect: molecular function
Evidence codes: IBA biological aspect of ancestor; IEA electronic annotation

Genes annotated directly (1):
- GNPAT (glyceronephosphate O-acyltransferase): enables, IEA; IBA
